# ferredoxin-NAD+ reductase activity

Organism: Candida dubliniensis CD36
Source: Gene Ontology annotations
Aspect: molecular function
Evidence codes: IEA electronic annotation

Catalysis of the reaction: 2 reduced [2Fe-2S]-[ferredoxin] + NAD+ + H+ = 2 oxidized [2Fe-2S]-[ferredoxin] + NADH.

Genes annotated directly (1):
- ARH2 (NADPH-adrenodoxin reductase): enables, IEA

Identifier: GO:0008860
Synonyms: ferredoxin-NAD reductase activity
Parent terms: is a ferredoxin-[NAD(P)H] reductase activity
